Rhodanese-like domain
Homo sapiens, Harmonizome dataset InterPro Predicted Protein Domain Annotations

Link: https://www.ebi.ac.uk/interpro/entry/IPR001763
Set type: protein domain
Association: protein-protein domain associations by sequence similarity to domain signatures
Measurement: association by computational motif search

Genes (24):
DUSP4 TSTD1 TST MPST DUSP7 DUSP2 CDC25B DUSP1 TBCK DUSP8 DUSP10 DUSP16 MOCS3 CEP41 TBC1D23 CDC25C DUSP9 DUSP6 CDC25A TSTD2 TSTD3P USP8 DUSP5 STYXL1
